Organism: Sus scrofa
Source: Gene Ontology annotations
Aspect: biological process
Evidence codes: IBA biological aspect of ancestor; IEA electronic annotation

Genes annotated directly (3):
- RGS21 (regulator of G protein signaling 21): involved in, IEA
- TAS1R3 (taste 1 receptor member 3): involved in, IBA; IEA
- CALHM1 (calcium homeostasis modulator 1): involved in, IEA

GO term: sensory perception of umami taste
The series of events required to receive an umami taste stimulus, convert it to a molecular signal, and recognize and characterize the signal. Umami taste is the savory taste of meats and other foods that are rich in glutamates. This is a neurological process.
Identifier: GO:0050917
Synonyms: umami taste perception
Parent terms: is a sensory perception of taste
